GOBP_MESANGIAL_CELL_DIFFERENTIATION
Homo sapiens, MSigDB 2026.2.Hs, GO biological process

mesangial cell differentiation

Exact source: GO:0072007

Members (5):
ACTA2, CD34, NOTCH1, OSR1, PDGFB
